embryo development ending in birth or egg hatching
Mus musculus, Gene Ontology annotations

The process whose specific outcome is the progression of an embryo over time, from zygote formation until the end of the embryonic life stage. The end of the embryonic life stage is organism-specific and may be somewhat arbitrary; for mammals it is usually considered to be birth, for insects the hatching of the first instar larva from the eggshell.

Identifier: GO:0009792
Parent terms: is a embryo development; is a animal gross anatomical part developmental process
Child terms with annotated genes: chordate embryonic development (889); embryonic process involved in female pregnancy (10); fetal process involved in parturition (2)
Aspect: biological process
Further genes annotated only to more specific terms: 887
Evidence codes: IBA biological aspect of ancestor; IDA direct assay; IEA electronic annotation; IEP expression pattern; IGI genetic interaction; IMP mutant phenotype; ISO sequence orthology; ISS sequence or structural similarity; NAS non-traceable author statement

Genes annotated directly (22):
- Fgf2 (fibroblast growth factor 2): involved in, ISO; IEA
- Fgf8 (fibroblast growth factor 8): acts upstream of or within, IMP PMID:14623825
- Ubr3 (ubiquitin protein ligase E3 component n-recognin 3): involved in, IMP PMID:17462990
- Stox2 (storkhead box 2): involved in, ISS; IEA
- Hus1 (HUS1 checkpoint clamp component): involved in, IMP PMID:15919177
- Dll1 (delta like canonical Notch ligand 1): involved in, IEA
- Colec10 (collectin sub-family member 10): involved in, NAS PMID:12450124
- Fxn (frataxin): acts upstream of or within, IMP (results in development of embryo) PMID:10767347
- Trp53 (transformation related protein 53): acts upstream of or within, IGI with Trp53bp2 PMID:16702401
- Kif1b (kinesin family member 1B): involved in, NAS PMID:10571041
- Scel (sciellin): involved in, IDA PMID:11112355
- Tgfb2 (transforming growth factor, beta 2): involved in, IEA
- Trp53bp2 (transformation related protein 53 binding protein 2): acts upstream of or within, IGI with Trp53 PMID:16702401
- Osr2 (odd-skipped related 2): involved in, IEP PMID:11520675
- Rictor (RPTOR independent companion of MTOR, complex 2): involved in, IMP PMID:16962829
- Camsap3 (calmodulin regulated spectrin-associated protein family, member 3): involved in, IDA PMID:28860385
- Sebox (SEBOX homeobox): acts upstream of or within, IMP (results in development of 2-cell stage embryo) PMID:18753614
- Evx1 (even-skipped homeobox 1): acts upstream of or within, IMP (results in development of embryo) PMID:7958869; IMP (results in development of extraembryonic component) PMID:7958869
- Pax1 (paired box 1): involved in, IBA
- Cdk5r1 (cyclin dependent kinase 5, regulatory subunit 1): involved in, ISS; ISO
- Akirin2 (akirin 2): involved in, IMP PMID:18066067
- Ace (angiotensin I converting enzyme): involved in, ISO
